Organism: Rattus norvegicus
Source: Gene Ontology annotations
Aspect: biological process
Evidence codes: ISO sequence orthology

Genes annotated directly (2):
- Reep2 (receptor accessory protein 2): acts upstream of or within, ISO
- Rftn1 (raftlin lipid raft linker 1): involved in, ISO

Further genes annotated to more specific terms (4):
Cd24 Clip1 Tsc2 Umod

GO term: protein transport into membrane raft
The directed movement of a protein into a membrane raft. Membrane rafts are small (10-200 nm), heterogeneous, highly dynamic, sterol- and sphingolipid-enriched membrane domains that compartmentalize cellular processes.
Identifier: GO:0032596
Synonyms: protein translocation into membrane raft; protein transport into lipid raft
Parent terms: is a protein transport within lipid bilayer; is a establishment of protein localization to membrane; is a protein localization to membrane raft
Child terms with annotated genes: B cell receptor transport into membrane raft (1); protein transport into plasma membrane raft (3)
